glycine N-methyltransferase activity
Sus scrofa, Gene Ontology annotations

Catalysis of the reaction: S-adenosyl-L-methionine + glycine = S-adenosyl-L-homocysteine + sarcosine.

Identifier: GO:0017174
Parent terms: is a N-methyltransferase activity; is a S-adenosylmethionine-dependent methyltransferase activity
Aspect: molecular function
Evidence codes: EXP inferred from experiment; IBA biological aspect of ancestor; IEA electronic annotation; ISS sequence or structural similarity

Genes annotated directly (1):
- GNMT (glycine N-methyltransferase): enables, EXP PMID:8281755; IEA; IBA; ISS
